Gene set: pericyte
Species: Homo sapiens
Database: Harmonizome dataset GeneRIF Biological Term Annotations
Description: One of the peculiar elongated cells with the power of contraction, found wrapped about the outside of precapillary arterioles, postcapillary venules, and capillaries. (BRENDA Tissue and Enzyme Source Ontology, BTO_0002441)
Set type: biological term
Association: gene-biological term associations from literature-supported statements describing functions of genes
Measurement: association by literature curation

Genes (19):
ANGPT1, ANGPT2, CSPG4, EDN1, FGF2, GRK2, HBEGF, IGFBP3, IL6, ITGA1, MIR145, NELL1, NES, NFKB1, PDGFB, PLAT, REST, SERPINE2, TEK
